# ww domain binding

Organism: Homo sapiens
Source: Harmonizome dataset GO Molecular Function Annotations 2015
Set type: molecular function

Interacting selectively and non-covalently with a WW domain of a protein, a small module composed of 40 amino acids and plays a role in mediating protein-protein interactions via proline-rich regions. (Gene Ontology, GO_0050699)

Genes (21):
- CDC25C (cell division cycle 25C)
- DAZAP2 (DAZ associated protein 2)
- ENAH (ENAH actin regulator)
- ENTREP3 (endosomal transmembrane epsin interactor 3)
- KIF20B (kinesin family member 20B)
- LITAF (lipopolysaccharide induced TNF factor)
- NDFIP1 (Nedd4 family interacting protein 1)
- NDFIP2 (Nedd4 family interacting protein 2)
- NFE2 (nuclear factor, erythroid 2)
- PMEPA1 (prostate transmembrane protein, androgen induced 1)
- RAPGEF2 (Rap guanine nucleotide exchange factor 2)
- SCNN1A (sodium channel epithelial 1 subunit alpha)
- SCNN1B (sodium channel epithelial 1 subunit beta)
- SCNN1G (sodium channel epithelial 1 subunit gamma)
- TCEAL9 (transcription elongation factor A like 9)
- TNK2 (tyrosine kinase non receptor 2)
- TP63 (tumor protein p63)
- TRAF4 (TNF receptor associated factor 4)
- WBP1 (WW domain binding protein 1)
- WBP11 (WW domain binding protein 11)
- WBP2NL (WBP2 N-terminal like)

Link: http://amigo.geneontology.org/amigo/term/GO:0050699
